regulation of protein phosphorylation
Homo sapiens, miEAA, miRPathDB GO Biological process mature

microRNAs (103):
- hsa-miR-199a-5p
- hsa-miR-130a-3p
- hsa-miR-16-5p
- hsa-miR-646
- hsa-miR-26a-5p
- hsa-miR-9-3p
- hsa-miR-6838-5p
- hsa-miR-365a-3p
- hsa-miR-141-3p
- hsa-miR-124-3p
- hsa-miR-625-3p
- hsa-miR-3191-5p
- hsa-miR-1181
- hsa-miR-126-3p
- hsa-miR-34a-5p
- hsa-miR-574-3p
- hsa-miR-128-3p
- hsa-miR-204-5p
- hsa-miR-21-5p
- hsa-miR-224-5p
- hsa-miR-206
- hsa-miR-100-5p
- hsa-miR-181a-5p
- hsa-miR-448
- hsa-miR-106a-5p
- hsa-miR-31-5p
- hsa-miR-19b-3p
- hsa-miR-107
- hsa-miR-424-5p
- hsa-miR-125a-5p
- hsa-miR-708-5p
- hsa-miR-152-3p
- hsa-miR-15b-5p
- hsa-miR-422a
- hsa-miR-155-5p
- hsa-miR-218-5p
- hsa-miR-892b
- hsa-miR-503-5p
- hsa-miR-214-3p
- hsa-miR-92a-1-5p
- hsa-miR-378a-3p
- hsa-miR-200b-3p
- hsa-miR-142-3p
- hsa-miR-148a-3p
- hsa-miR-135a-5p
- hsa-miR-101-3p
- hsa-miR-199a-3p
- hsa-miR-182-5p
- hsa-miR-18a-5p
- hsa-miR-27a-3p
- hsa-miR-33b-5p
- hsa-miR-585-3p
- hsa-miR-223-3p
- hsa-miR-486-3p
- hsa-miR-221-3p
- hsa-miR-4791
- hsa-miR-1-3p
- hsa-miR-34a-3p
- hsa-miR-130b-3p
- hsa-miR-200a-3p
- hsa-miR-451a
- hsa-miR-518c-3p
- hsa-miR-132-3p
- hsa-miR-26b-5p
- hsa-miR-96-5p
- hsa-miR-3927-5p
- hsa-miR-625-5p
- hsa-miR-29b-3p
- hsa-miR-17-5p
- hsa-miR-519a-3p
- hsa-miR-29a-3p
- hsa-miR-195-5p
- hsa-miR-582-5p
- hsa-miR-181b-5p
- hsa-miR-133b
- hsa-miR-139-5p
- hsa-miR-9-5p
- hsa-miR-125b-5p
- hsa-miR-15a-5p
- hsa-miR-429
- hsa-miR-22-3p
- hsa-let-7c-5p
- hsa-miR-144-3p
- hsa-miR-203a-3p
- hsa-miR-205-5p
- hsa-miR-196b-5p
- hsa-miR-138-5p
- hsa-miR-135b-5p
- hsa-miR-519b-3p
- hsa-miR-630
- hsa-miR-19a-3p
- hsa-miR-34c-5p
- hsa-miR-140-5p
- hsa-miR-101-5p
- hsa-miR-146a-5p
- hsa-miR-4260
- hsa-miR-519c-3p
- hsa-miR-200c-3p
- hsa-miR-185-5p
- hsa-miR-153-3p
- hsa-miR-3201
- hsa-miR-497-5p
- hsa-miR-145-5p
